Organism: Mus musculus
Source: Enrichr library miRTarBase 2017
Set type: experimentally supported targets of a microRNA
Resource: http://mirtarbase.mbc.nctu.edu.tw/

Genes (131):
- Cnih4 (cornichon family AMPA receptor auxiliary protein 4)
- Smco1 (single-pass membrane protein with coiled-coil domains 1)
- Ranbp3l (RAN binding protein 3-like)
- Ncan (neurocan)
- Mbd4 (methyl-CpG binding domain protein 4)
- Thap2 (THAP domain containing, apoptosis associated protein 2)
- Gla (galactosidase, alpha)
- Exoc8 (exocyst complex component 8)
- Apod (apolipoprotein D)
- Pfas (phosphoribosylformylglycinamidine synthase (FGAR amidotransferase))
- Sumf2 (sulfatase modifying factor 2)
- Dqx1 (DEAQ RNA-dependent ATPase)
- Nanog (Nanog homeobox)
- Polr1b (polymerase (RNA) I polypeptide B)
- Ggcx (gamma-glutamyl carboxylase)
- Marchf5 (membrane associated ring-CH-type finger 5)
- Kif15 (kinesin family member 15)
- Sema4b (sema domain, immunoglobulin domain (Ig), transmembrane domain (TM) and short cytoplasmic domain, (semaphorin) 4B)
- Pum2 (pumilio RNA-binding family member 2)
- Zfp287 (zinc finger protein 287)
- Eif4g2 (eukaryotic translation initiation factor 4, gamma 2)
- ZNF799
- Lrp4 (low density lipoprotein receptor-related protein 4)
- H2az2 (H2A.Z histone variant 2)
- ZNF282
- Slc35d2 (solute carrier family 35, member D2)
- Homez (homeodomain leucine zipper-encoding gene)
- Nufip1 (nuclear FMR1 interacting protein 1)
- Klhdc9 (kelch domain containing 9)
- Chrna1 (cholinergic receptor nicotinic alpha 1 subunit)
- Ajuba (ajuba LIM protein)
- Birc5 (baculoviral IAP repeat-containing 5)
- C8ORF44-SGK3
- Zc3hav1l (zinc finger CCCH-type, antiviral 1-like)
- Depdc5 (DEP domain containing 5)
- Mdc1 (mediator of DNA damage checkpoint 1)
- Gm2a (GM2 ganglioside activator protein)
- Ttll1 (tubulin tyrosine ligase-like 1)
- Ecm2 (extracellular matrix protein 2, female organ and adipocyte specific)
- Rmi2 (RecQ mediated genome instability 2)
- Sfxn2 (sideroflexin 2)
- Slc28a3 (solute carrier family 28 (sodium-coupled nucleoside transporter), member 3)
- Gpalpp1 (GPALPP motifs containing 1)
- Zmat3 (zinc finger matrin type 3)
- Tmem69 (transmembrane protein 69)
- Rbm11 (RNA binding motif protein 11)
- Ccdc85b (coiled-coil domain containing 85B)
- Tmem278 (transmembrane protein 278)
- Ift56 (intraflagellar transport 56)
- Slc9d1 (solute carrier family 9 member D1)
- Sec23ip (Sec23 interacting protein)
- TNFRSF10A
- Fam161b (family with sequence similarity 161, member B)
- Ptrhd1 (peptidyl-tRNA hydrolase domain containing 1)
- Xpo7 (exportin 7)
- Ddhd2 (DDHD domain containing 2)
- Rpl7l1 (ribosomal protein L7-like 1)
- Dffb (DNA fragmentation factor, beta subunit)
- Ikbkg (inhibitor of kappaB kinase gamma)
- B4galnt2 (beta-1,4-N-acetyl-galactosaminyl transferase 2)
- Ttyh1 (tweety family member 1)
- Trim27 (tripartite motif-containing 27)
- Dis3l (DIS3 like exosome 3'-5' exoribonuclease)
- Padi2 (peptidyl arginine deiminase, type II)
- Ctcfl (CCCTC-binding factor like)
- Dph7 (diphthamine biosynethesis 7)
- Bloc1s3 (biogenesis of lysosomal organelles complex-1, subunit 3)
- Bpnt1 (3'(2'), 5'-bisphosphate nucleotidase 1)
- Tnfsf10 (tumor necrosis factor (ligand) superfamily, member 10)
- Sfxn4 (sideroflexin 4)
- Ubxn8 (UBX domain protein 8)
- Mrps24 (mitochondrial ribosomal protein S24)
- Trim36 (tripartite motif-containing 36)
- Tpmt (thiopurine methyltransferase)
- Gas2l3 (growth arrest-specific 2 like 3)
- Cbln3 (cerebellin 3 precursor protein)
- Poglut3 (protein O-glucosyltransferase 3)
- Smarcc1 (SWI/SNF related BAF chromatin remodeling complex subunit C1)
- Itsn1 (intersectin 1 (SH3 domain protein 1A))
- Cdnf (cerebral dopamine neurotrophic factor)
- Ldlrad2 (low density lipoprotein receptor class A domain containing 2)
- Pigv (phosphatidylinositol glycan anchor biosynthesis, class V)
- Ercc6 (excision repair cross-complementing rodent repair deficiency, complementation group 6)
- Pla2r1 (phospholipase A2 receptor 1)
- Gdf3 (growth differentiation factor 3)
- Ggps1 (geranylgeranyl diphosphate synthase 1)
- Saysd1 (SAYSVFN motif domain containing 1)
- Ctsa (cathepsin A)
- Mrpl35 (mitochondrial ribosomal protein L35)
- Epb42 (erythrocyte membrane protein band 4.2)
- Gnl3l (guanine nucleotide binding protein nucleolar 3 like)
- Lpl (lipoprotein lipase)
- Mga (MAX gene associated)
- Nkiras1 (NFKB inhibitor interacting Ras-like protein 1)
- Cenpl (centromere protein L)
- Lrrc39 (leucine rich repeat containing 39)
- Cd300a (CD300A molecule)
- Mtcl2 (microtubule crosslinking factor 2)
- Cd93 (CD93 antigen)
- Fyco1 (FYVE and coiled-coil domain containing 1)
- Tasor (transcription activation suppressor)
- Noc3l (NOC3 like DNA replication regulator)
- Pfkl (phosphofructokinase, liver, B-type)
- Trmt10a (tRNA methyltransferase 10A)
- Rab11b (RAB11B, member RAS oncogene family)
- Krt222 (keratin 222)
- Siral2 (SIR2 antiphage like 2)
- Zfp830 (zinc finger protein 830)
- Neu3 (neuraminidase 3)
- Zbtb44 (zinc finger and BTB domain containing 44)
- Rigi (RNA sensor RIG-I)
- Actr10 (ARP10 actin-related protein 10)
- Fbxo43 (F-box protein 43)
- Elovl7 (ELOVL fatty acid elongase 7)
- Cnnm3 (cyclin M3)
- Nsrp1 (nuclear speckle regulatory protein 1)
- Tyr (tyrosinase)
- Ly6g6d (lymphocyte antigen 6 family member G6D)
- Commd7 (COMM domain containing 7)
- Pacc1 (proton activated chloride channel 1)
- Cyb5d2 (cytochrome b5 domain containing 2)
- Rhoh (ras homolog family member H)
- Ube2v2 (ubiquitin-conjugating enzyme E2 variant 2)
- Cyld (CYLD lysine 63 deubiquitinase)
- Fundc2 (FUN14 domain containing 2)
- Mapre1 (microtubule-associated protein, RP/EB family, member 1)
- Tbl1xr1 (Tbl1x/y related 1)
- Pphln1 (periphilin 1)
- Dnase2a (deoxyribonuclease II alpha)
- Slc12a8 (solute carrier family 12 (potassium/chloride transporters), member 8)
- Fnip2 (folliculin interacting protein 2)

Gene set: mmu-miR-546
